hyperphosphatasia with impaired intellectual development syndrome 5
Xenopus tropicalis, Alliance of Genome Resources disease annotations

A hyperphosphatasia with impaired intellectual development syndrome that has material basis in homozygous or compound heterozygous mutation in the PIGW gene on chromosome 17q12.

Identifier: DOID:0070432
Synonyms: glycosylphosphatidylinositol biosynthesis defect 11; GPIBD11; HPMRS5; HYPERPHOSPHATASIA WITH INTELLECTUAL DISABILITY SYNDROME 5; Hyperphosphatasia with Mental Retardation Syndrome 5; PIGW-RELATED CONDITION
Parent terms: is a hyperphosphatasia with impaired intellectual development syndrome; is a Glycosylphosphatidylinositol Deficiency
Evidence codes: IEA electronic annotation

Associated genes (1):
- pigw (phosphatidylinositol glycan anchor biosynthesis class W): implicated via orthology, IEA based on PIGW (Hsa)
